regulation of lipid metabolic process
Mus musculus, Gene Ontology annotations

Any process that modulates the frequency, rate or extent of the chemical reactions and pathways involving lipids.

Identifier: GO:0019216
Synonyms: regulation of lipid metabolism
Parent terms: is a regulation of primary metabolic process
Regulates: regulates lipid metabolic process
Child terms with annotated genes: regulation of fatty acid metabolic process (124); regulation of steroid metabolic process (128); regulation of isoprenoid metabolic process (9); negative regulation of lipid metabolic process (123); positive regulation of lipid metabolic process (189); regulation of lipid biosynthetic process (246); regulation of lipid catabolic process (80); regulation of lipoprotein lipid oxidation (2); regulation of triglyceride metabolic process (57); regulation of phospholipid metabolic process (46)
Aspect: biological process
Further genes annotated only to more specific terms: 362
Evidence codes: IBA biological aspect of ancestor; IDA direct assay; IEA electronic annotation; IMP mutant phenotype; ISO sequence orthology; ISS sequence or structural similarity

Genes annotated directly (45):
- Helz2 (helicase with zinc finger 2, transcriptional coactivator): involved in, IDA PMID:41446920; IEA; ISO
- Prkce (protein kinase C, epsilon): acts upstream of or within, IMP PMID:19401415
- Tm6sf2 (transmembrane 6 superfamily member 2): involved in, ISS; IBA; ISO
- Cers2 (ceramide synthase 2): involved in, IMP PMID:32279995
- Adgrf5 (adhesion G protein-coupled receptor F5): acts upstream of or within, IMP PMID:22971422
- Bbs4 (Bardet-Biedl syndrome 4): acts upstream of or within, IMP (regulates lipid metabolic process) PMID:15173597
- Zfp92 (zinc finger protein 92): involved in, IDA PMID:37155670
- Psap (prosaposin): acts upstream of or within, IMP PMID:18480170 | involved in, IBA
- Rubcnl (RUN and cysteine rich domain containing beclin 1 interacting protein like): involved in, IMP PMID:30704899
- Mtor (mechanistic target of rapamycin kinase): involved in, IEA
- Zmpste24 (zinc metallopeptidase, STE24): acts upstream of or within, IMP PMID:18443001
- Cnr1 (cannabinoid receptor 1): involved in, ISO
- Adipor1 (adiponectin receptor 1): involved in, IMP PMID:24742672
- Macroh2a1 (macroH2A.1 histone): involved in, IEA; ISO | acts upstream of or within, IDA PMID:25526730
- Abca7 (ATP-binding cassette, sub-family A member 7): involved in, IMP (occurs in brain) PMID:27030769
- Foxa2 (forkhead box A2): acts upstream of or within, IDA PMID:22737085; IMP (regulates lipid metabolic process) PMID:22737085
- Lactb (lactamase, beta): involved in, ISS; IBA; IEA; ISO
- Gps2 (G protein pathway suppressor 2): involved in, IDA PMID:24953653
- Golm1 (golgi membrane protein 1): acts upstream of or within, IMP (regulates lipid metabolic process) PMID:18830387
- Fgfr4 (fibroblast growth factor receptor 4): involved in, IMP PMID:17664243
- Thrb (thyroid hormone receptor beta): involved in, ISO
- Bcl11b (B cell leukemia/lymphoma 11B): acts upstream of or within, IMP (regulates lipid metabolic process) PMID:19092943
- Id2 (inhibitor of DNA binding 2): acts upstream of or within, IMP (regulates lipid metabolic process) PMID:19740747 | involved in, IMP PMID:19740747
- Nfe2l1 (nuclear factor, erythroid derived 2,-like 1): acts upstream of or within, IMP PMID:25092871
- Nr1d2 (nuclear receptor subfamily 1, group D, member 2): involved in, IMP PMID:15623503; IEA
- Trem2 (triggering receptor expressed on myeloid cells 2): acts upstream of, ISO
- Opa3 (optic atrophy 3): acts upstream of or within, IMP PMID:22869679
- Rnf213 (ring finger protein 213): involved in, ISS; ISO
- Drd3 (dopamine receptor D3): acts upstream of or within, IMP PMID:15084447
- Gpr39 (G protein-coupled receptor 39): acts upstream of or within, IMP PMID:21784784
- Angptl8 (angiopoietin-like 8): acts upstream of or within, IMP PMID:22569073 | involved in, IMP PMID:24043787; IEA; IBA; ISO
- Hnf4a (hepatic nuclear factor 4, alpha): involved in, IEA; ISO
- Plcg2 (phospholipase C, gamma 2): acts upstream of, ISO
- Acer1 (alkaline ceramidase 1): acts upstream of or within, IDA PMID:12783875
- Prkaa2 (protein kinase, AMP-activated, alpha 2 catalytic subunit): involved in, ISO; IEA
- C1qtnf2 (C1q and tumor necrosis factor related protein 2): involved in, IMP PMID:31439668
- Dnajc15 (DnaJ heat shock protein family (Hsp40) member C15): acts upstream of or within, IMP PMID:23530063
- Psapl1 (prosaposin-like 1): involved in, IBA
- Ankrd26 (ankyrin repeat domain 26): acts upstream of or within, IMP (regulates lipid metabolic process) PMID:18162531
- Zfp69 (zinc finger protein 69): involved in, IMP PMID:26232096
- Sirt6 (sirtuin 6): involved in, IDA PMID:31851938
- Pparg (peroxisome proliferator activated receptor gamma): involved in, ISO
- Ncoa2 (nuclear receptor coactivator 2): involved in, IDA PMID:31851938
- Nr1d1 (nuclear receptor subfamily 1, group D, member 1): involved in, IMP PMID:19721697; IMP PMID:22166979; IEA
- Lsr (lipolysis stimulated lipoprotein receptor): involved in, ISO; IEA
